PMC3757391 F1
Homo sapiens, Enrichr library PFOCR Pathways 2023

Study: PMC3757391
Set type: genes read from a pathway figure of a published paper
Resource: https://pfocr.wikipathways.org/

Genes (9):
- ATM (ATM serine/threonine kinase)
- ATR (ATR checkpoint kinase)
- DNMT1 (DNA methyltransferase 1)
- DNMT3B (DNA methyltransferase 3 beta)
- FADD (Fas associated via death domain)
- MBD4 (methyl-CpG binding domain 4, DNA glycosylase)
- TDG (thymine DNA glycosylase)
- TDG-PS
- TET1 (tet methylcytosine dioxygenase 1)
